Organism: Macaca mulatta
Source: Gene Ontology annotations
Aspect: biological process
Evidence codes: IEA electronic annotation

Genes annotated directly (3):
- F6RTA2: involved in, IEA
- WDR82 (WD repeat domain 82): involved in, IEA
- ZC3H4 (zinc finger CCCH-type containing 4): involved in, IEA

Further genes annotated to more specific terms (35):
ERH, MAGOHB, INTS9, EXOSC8, INTS10, EXOSC9, INTS3, INTS15, DIS3, PPP2R1A, SWT1, EXOSC3, EXOSC4, INTS11, EXOSC10, INTS6, EXOSC5, INTS5, INTS1, INTS2, INTS8, EXOSC7, HNRNPM, ZCCHC7, INTS13,
EXOSC2, INTS12, MAGOH, INTS14, INTS4, RBX1, MYEF2, XRN1, INTS7, ARMC5

GO term: nuclear RNA surveillance
A process that identifies and degrades defective or aberrant RNAs within the nucleus.
Identifier: GO:0071027
Synonyms: nuclear aberrant RNA catabolic process; nuclear RNA quality control
Parent terms: is a RNA surveillance
Child terms with annotated genes: nuclear mRNA surveillance (15); nuclear polyadenylation-dependent rRNA catabolic process (7); nuclear polyadenylation-dependent snoRNA catabolic process (2); nuclear polyadenylation-dependent snRNA catabolic process (2); TRAMP-dependent tRNA surveillance pathway (7); nuclear polyadenylation-dependent CUT catabolic process (2); antisense RNA transcript catabolic process (1); RNA polymerase II transcription initiation surveillance (18)
